Organism: Homo sapiens
Source: DisGeNET, all sources
Class: Mental or Behavioral Dysfunction

Score below 0.1, mostly text-mined (8):
CALM1, CALM2, CALM3, KRIT1, IFNG, S100B, TNF, CAMKMT

Disease: Disorganized thinking
UMLS: C1855263
